GO term: slit diaphragm
Species: Mus musculus
Database: Gene Ontology annotations
Description: A specialized cell-cell junction found between the interdigitating foot processes of the glomerular epithelium (the podocytes) in the vertebrate kidney, which is adapted for facilitating glomerular filtration.
Identifier: GO:0036057
Parent terms: is a filtration diaphragm
Aspect: cellular component
Evidence codes: IDA direct assay; IEA electronic annotation; ISO sequence orthology; ISS sequence or structural similarity

Genes annotated directly (11):
- Nphs2 (nephrosis 2, podocin): colocalizes with, IDA PMID:11786407; IEA; ISO
- Ppp3ca (protein phosphatase 3, catalytic subunit, alpha isoform): located in, ISO
- Trpc6 (transient receptor potential cation channel, subfamily C, member 6): located in, IDA (part of podocyte; part of glomerular tuft) PMID:15924139
- Kirrel2 (kirre like nephrin family adhesion molecule 2): located in, IDA (part of podocyte) PMID:21306299
- Nphs1 (nephrosis 1, nephrin): located in, ISS; ISO
- Iqgap1 (IQ motif containing GTPase activating protein 1): located in, ISS
- F11r (F11 receptor): located in, ISO
- Cd2ap (CD2-associated protein): is active in, IDA PMID:11733379
- Nrxn1 (neurexin I): located in, ISO
- Magi2 (membrane associated guanylate kinase, WW and PDZ domain containing 2): located in, ISS; ISO
- Podxl (podocalyxin-like): located in, ISS; ISO
